Organism: Schizosaccharomyces pombe
Source: PomBase single-locus phenotype annotations

Genes whose perturbation gives this phenotype (2):
- ago1 (argonaute): ago1delta (deletion, Co-immunoprecipitation experiment) PMID:21892171
- clr4 (histone lysine H3-K9 methyltransferase (Suv39) Clr4): clr4delta (deletion, Chromatin immunoprecipitation experiment) PMID:24095277; clr4delta (deletion, reporter gene assay) PMID:18948543

Phenotype: abolished histone H3-K9 methylation at centromere outer repeat during vegetative growth
A cellular process phenotype observed in the vegetative growth phase of the life cycle in which methylation of lysine at position 9 of histone H3 in centromere outer repeat regions does not occur.
Identifier: FYPO:0003097
Synonyms: abolished histone H3 K9 methylation at centromere outer repeat during vegetative growth; abolished histone H3-K9 methylation at centromere otr during vegetative growth; abolished histone H3-K9 methylation at centromeric outer repeat during vegetative growth; abolished histone H3K9me at centromere outer repeat during vegetative growth; abolished histone lysine H3 K9 methylation at centromere outer repeat during vegetative growth; histone H3-K9 methylation at centromere outer repeat abolished during vegetative growth
Parent terms: is a abolished histone H3-K9 methylation during vegetative growth
